Organism: Homo sapiens
Source: Rat Genome Database disease ontology annotations
Evidence codes: IAGP association of genotype and phenotype

Genes annotated directly (10):
- ADD1 (adducin 1): IAGP PMID:16100725
- FOXH1 (forkhead box H1): IAGP from ClinVar PMID:32003456; IAGP PMID:32003456
- GATA4 (GATA binding protein 4): IAGP from ClinVar
- GATA6 (GATA binding protein 6): IAGP from OMIM; IAGP from ClinVar PMID:19666519; IAGP from ClinVar PMID:25741868
- NKX2-5 (NK2 homeobox 5): IAGP from OMIM; IAGP from ClinVar PMID:10587520; IAGP from ClinVar PMID:11714651; 6 more
- NKX2-6 (NK2 homeobox 6): IAGP from OMIM; IAGP from ClinVar PMID:25741868; IAGP from ClinVar PMID:27808268; 1 more
- SUPT16H (SPT16 homolog, facilitates chromatin remodeling subunit): IAGP from ClinVar
- TBL1XR1 (TBL1X/Y related 1): IAGP from ClinVar
- TBX1 (T-box transcription factor 1): IAGP from OMIM; IAGP from ClinVar PMID:17576681; IAGP from ClinVar PMID:25741868
- TBX2 (T-box transcription factor 2): susceptibility, IAGP PMID:30262811

Shown not to apply (1):
- MTHFR (methylenetetrahydrofolate reductase): no association, IAGP PMID:12705333

Disease: Conotruncal Cardiac Defects
Identifier: DOID:9007617
Synonyms: CONOTRUNCAL DEFECT; conotruncal heart defect; conotruncal heart malformations; CTHM; NKX2-6-RELATED DISORDER; Truncus arteriosus communis
Parent terms: is a congenital heart disease; is a double outlet right ventricle; is a Persistent Truncus Arteriosus
